Organism: Mus musculus
Source: Enrichr library KOMP2 Mouse Phenotypes 2022
Set type: genes associated with a phenotype
Resource: https://www.mousephenotype.org/

Genes (16):
Mgrn1 Rbl1 Clcnkb Acad11 Thoc6 Ptp4a2 Ggnbp2 Pipox Fastkd5 Ecrg4 Prdm12 Tagln2 Nhs Plscr1 Cyp27a1 Rcan3

Gene list: Shortened QRS Complex Duration (MP:0010393)
